Organism: Homo sapiens
Source: Harmonizome dataset DISEASES Text-mining Gene-Disease Association Evidence Scores 2025 (part 2 of 2)
Set type: disease
Association: gene-disease associations from automated text-mining of biomedical literature
Measurement: association by text-mining

Genes, continued:
MUTYH, CYP1A1, FBXO7, CPT1A, PTS, KDM1A, ERCC3, CYP17A1, FLAD1, NDEL1, ANTXR1, GLRX5, HUWE1, NEK1, PTK2B, QDPR, TBC1D4, ASCC1, MTFMT, ITGAE, ADK, DYRK1A, PET117, FFAR1, NLGN3,
RPS6KB2, DCAF8, GRIK1, TET1, MYL1, TYROBP, ACTN1, AFF2, ATG4B, RAF1, SLC6A8, CACNG2, MAP3K13, GPR18, PSMD5, FZD4, PLXNA1, TSFM, SLC33A1, PHC3, IRF8, DAO, HCN4, ADRB1, YAP1,
DPM3, LAPTM4A, NFS1, KCNJ6, HOMER1, SLC9A6, ISCA1, DAAM1, DLD, PPBP, MCM3AP, BAG1, COL25A1, ORAI1, FOXA2, NAB2, EIF2B3, MYB, ITGAL, SLC5A6, HESX1, ESCO1, CPOX, NCF2, ARR3,
TPH1, MPL, SLC25A12, OPRD1, WBP1L, GATA2, AHI1, TNFRSF21, GRIA3, IL23R, ARHGDIA, WNT4, IGLL5, ZNHIT3, FRG2, WNT11, TNFRSF11A, UBQLN1, CNDP2, TXNDC9, GCLM, HK2, CSH1, NUBP2, RANGRF,
MTFP1, ITGA2B, HK1, HNRNPK, ATP5PO, SEPTIN7, STOM, AMFR, COX14, VIPR1, GNAT2, AP4S1, PSMB5, NDUFAF4, HLA-DPB1, PEX16, DNM3, LTN1, CHCHD6, SOD3, CDR2, ZSCAN20, CSH2, APOOL, ALOX5,
RAC1, GJA4, F11R, DELE1, NLGN1, CELSR3, BMP8B, FECH, HNRNPR, PGAM5, NUCLEOLIN, VWA1, VPS29, BBC3, NID1, LRP6, NGB, MST1R, RAD50, GAS7, HFE, SOS1, SLC31A2, INHA, BOLA3,
ADCY5, COX5B, EPCAM, NFKB2, OXA1L, NDUFB6, RDH12, VPS11, OSBP, MYH13, IGBP1, HPX, DGAT2, DCHS1, RPLP0, SERPINE2, DNAJC6, P2RY6, CALCB, ELOVL1, SYNM, FYCO1, HTR2C, IMPDH1, TIMM50,
TRPV6, MLLT1, F8, TULP1, VLDLR, UBE2S, SIRT7, KDM6A, KCNJ8, RETREG3, GFER, VAPA, SRSF6, CLTC, TAC3, KCNA6, ACLY, CDKAL1, STX18, INVS, XPO5, BHLHE22, GAMT, SCD, CLPX,
TRPM2, UNG, ST3GAL5, SLC25A6, MRTFA, CNTLN, PUS1, ATOX1, BFSP2, RARS1, GH2, GNAS, DLAT, OAT, RACK1, RMND1, NDUFA13, CETP, FBXL15, SEMA3E, CRYBA1, KCNN3, ATAD1, RARA, LYRM4,
SEMA3B, WWOX, WDR73, WRN, MGP, APOM, DHCR7, PCCA, ISL2, NOX3, AP4B1, TWIST1, PRPF31, SLC25A5, NRL, CERS1, PITRM1, MDH2, ID2, SEPTIN12, TMSB4X, EYA1, CYP27B1, PLA2R1, RBP4,
TRAT1, USP5, FUT2, USP30, ADGRV1, MAP2K4, KLRK1, ARF6, PLA2G2A, COQ5, SLC29A1, APOO, HCAR2, HES5, ASXL1, SP100, LPA, CASQ2, EPHA2, BFSP1, BIRC3, EFNA4, EYS, NCAN, PLPP3,
NEIL1, TRAF3, NCALD, PIK3R1, MMP10, HSD17B10, CENPE, TNFSF12, RAB10, CD207, GPR119, NRXN3, CCL8, PEX6, TLR6, MCAM, GHRH, FKBP5, IGFBP5, GRIP1, AVPR2, FOLR2, VGF, FASN, HDAC5,
CLN5, FLOT1, CARTPT, KMT2A, SLC17A9, KRT19, PPP1R12C, ABCC4, PSPN, PAH, RNASEH2A, CLRN1, HRK, SNCB, CDH15, COL5A1, PCSK1, PLD6, KRT14, TRPM6, ADRA1D, STOML3, TUBB1, KTI12, FASTKD2,
PDGFA, ADAMTS10, SPTSSB, OGT, KIF3A, FTH1, AHSG, CNTFR, NYX, ZEB1, PEX11B, PDIA3, ZEB2, TANGO2, KRT8, ATF5, AKAP1, SEMA3F, HNF1B, POMGNT2, HSPB9, ITPR2, LIFR, SIPA1L2, CTSC,
APLP1, PDZD8, IGFBP1, DHX58, TNPO3, EPS15, GALR2, AP5S1, TGOLN2, COL17A1, IHH, PSMD9, PRDX5, RWDD3, QKI, RAB35, UPF1, WNK4, PEX10, MTNR1B, DSG1, CSN3, CHRNA4, ANKH, CRYGD,
KCNJ3, CUL1, ECE1, GPBAR1, SLC12A3, TXNRD1, GTPBP3, RAB1A, PMPCA, CCL24, ALAS2, PTPRZ1, F2R, WIPI2, FRMD6, SCRIB, HSPA1A, AKR1A1, RNASE3, NFU1, ALDH1L1, RBX1, CYP7A1, IDUA, IL17RA,
ACR, CFP, OPN1LW, HLA-DRB5, CISD1, MAL, POU2F3, CA5A, CARS2, DRD1, NOVA2, WASL, TMEM106B, NEDD8, AGRP, MMP12, SLIT1, PCNT, GRIK2, NR4A1, CCT2, U2AF2, H3-3A, GOLGB1, IL3RA,
RORA, ACTN4, PRDX1, CLIP1, MYH11, CDKN3, PSMB10, CACNB4, PLCG1, IDS, FH, MAPK8IP1, NLRP12, PALB2, ANOS1, GDF6, TPRA1, SALL1, APOD, TST, IL34, RPL13A, EIF4A2, DOLK, PCK2,
SCP2, SNAI2, FBN2, TNFAIP6, P2RY11, RARB, KCNK1, AP4E1, CCNA2, PDHB, PRDM9, COQ3, CA9, NDUFA10, SFPQ, AGXT, TRADD, UCHL5, LYVE1, SEMA4D, EXOSC8, PLXNA2, DBN1, NUDT15, IL4R,
CSF3R, SUCO, PRDM1, NINJ1, ZFYVE1, HADH, SRD5A3, BIRC2, SEPSECS, SDHAF2, EIF2B2, XRCC5, KCNV2, SMO, UNC13D, IL31RA, PLB1, TP53BP1, KCNK3, CLN8, KCNE1, UBE2K, ATG10, MPST, BBS1,
CENPB, TSEN2, ERCC4, DLL1, KIAA1549, PPP1R3A, NCF4, AP1B1, EIF4A1, GDF1, PRUNE1, NOX5, EDN2, MRPS22, STAR, SLC45A2, SLC25A37, LHX3, OTC, CLPB, ADAM23, KDSR, ADNP, PPAN-P2RY11, KMT2D,
SNRPN, SYNGAP1, UBA5, DCTN2, REEP5, TTC4, S100A9, SH2B3, FOXRED1, SERPINH1, ITGA2, EHMT2, ARHGAP26, SP3, PDE6C, CYP51A1, SPI1, VCAN, XRCC4, CYP2A6, TIMMDC1, TRIP4, PPID, BCAP31, LETM1,
PITX3, HIBCH, KLF15, MMAA, CDR2L, PMS2, NPLOC4, DCK, GLE1, TJP2, CYLD, YWHAZ, SLC16A2, CMA1, LIAS, MTPN, WDFY3, ALG13, CLCN3, TRNT1, SLC26A3, PI4KA, ALDH5A1, BECN2, GMDS,
AGO1, SGSH, SMDT1, COA6, MSMB, AQP6, TMOD4, CDH19, COIL, SLC5A11, FFAR2, XRN1, ACSL4, EOMES, PNPO, CYP11A1, MORC1, LIPC, CBLIF, MARK2, NFATC4, CD83, TRMT10C, SLC39A6, CA5B,
FRZB, HTR2B, GEMIN5, LMBRD1, C1QB, SLC12A1, LAMA1, NDE1, ICAM3, SPTBN1, OSTF1, HYOU1, TPP1, GRIN2D, PTCD3, GHSR, SUMO2, SUCLG2, WNT3, LHX2, FOXM1, SYT4, CHI3L2, KIF7, AMACR,
MAP3K7, SLC25A3, DDB1, LOC102723996, SCN2B, PPP3CA, ALG3, FOXP2, COX17, CRHR1, GABRB3, UBC, STIM2, SAMHD1, RER1, AIMP2, MYO5B, LOC107985101, EEF1A2, KLHL7, MTRR, STAG1, PET100, USP6, DSP,
COX6A2, LGR5, TCP1, VPS54, CASR, CA13, TP63, ERLIN1, RPS6KA1, UQCC2, PSENEN, TUFM, BTBD9, GRK1, FZD1, TBCK, DGAT1, DSCAM, MTERF1, PLAUR, GINS2, SRXN1, AMH, MAPKAPK2, DVL3,
PLCG2, NMRK1, SMPX, OTOG, GFM1, ULK2, MARCKS, AMBP, SRRT, HPSE2, PSAT1, PRPS2, FARP2, TACR3, ANO3, PPIB, PGK2, SLC40A1, SCN3B, TOP2B, THBS4, CADM3, SLC7A11, HTR1D, CERS2,
AURKB, HMOX2, BANF2, PRDM16, VAMP7, ADRA2A, SNTA1, ATG101, PIGA, NDP, TIMM44, ADIPOR2, MYCBP2, DLL3, TAF1, ROBO2, PKD2L1, BCL11B, ALG6, RNASEH2B, TNXB, PSMD4, SYNJ2, ENO3, PROKR2,
TUBA1C, OSM, TSLP, TECTA, PER2, COL4A2, STK24, MSH3, SLC1A5, SEPTIN6, SYNCRIP, TMPO, DNAJA3, CA7, HRH4, NPHP1, MYO5C, NDUFAF8, SLCO2A1, IREB2, ACKR2, TOR1B, BLK, ATP2B2, MMAB,
ABCB7, AQP12A, CA12, IRAK4, SYBU, SUPV3L1, SYNPO, STX5, KCNE3, LIM2, NT5C3A, GCGR, PLLP, P2RY13, CHN2, MYCL, PGM1, SNX14, PACS2, NCSTN, MPDZ, CD247, GRIA4, ITGA6, PDK1,
MC3R, PARD3, SLC6A11, KDM6B, LTBP4, NHLRC1, B3GAT2, SCFD1, FOSB, SHPK, LAMA5, VAMP8, NOS1AP, PKP2, PARP2, MLXIPL, TBCD, GABPB1, SLIT2, INSM2, MAP4, KANK1, DR1, FSCN1, HHEX,
KCND1, SMPD2, HNMT, CTF1, ETS1, GNB1, DNASE1, XCL1, ZNF746, PLXNA4, ETV6, IL2RG, NALCN, COL4A5, TMEM41B, PTF1A, PNP, JPH2, MPDU1, AQP11, APOC2, TSEN34, OXTR, SOX6, SLC22A1,
ITLN1, ABCD3, VPS37A, CCNA1, USP9X, LPAR3, SETD7, CCND2, NCDN, EPHA6, NDUFAF3, RAD23B, CNGA1, MTX1, KIF21B, PAFAH1B1, DCAF17, LEMD2, PRODH, TRIM72, CISD3, ABCB11, YBX1, DNAJC11, XCR1,
ASPA, MRS2, UFM1, GSK3A, TNFSF4, CUBN, RNF216, SAA4, KRT18, UVRAG, BCAN, GPR37, CPEB1, CFD, LAMB1, RBFOX2, DLL4, MCM5, AP3B2, RTL10, RANGAP1, KCNK9, SESN2, ASGR1, MTMR9,
FAH, SAMD12, ARID1A, XK, ITM2B, MT2A, MFGE8, MLNR, CR1, FBXW7, CPT1C, TBX6, KIF13B, KCNA5, SHMT2, GLI3, NR0B2, H1-0, WNT10A, FAT1, HDAC10, MCF2, TIRAP, PICALM, ZIC2,
PFN2, NNT, COL4A3, MASP2, FGA, SFRP1, NFATC2, PDCD4, EXOSC9, GOSR2, EFNA2, GRIN2C, MVK, SAA2-SAA4, SEPTIN4, CRYBB1, SLC9A7, ADRM1, GABRA1, PPP1R1B, ALG1, PRKCSH, IL10RA, TCF15, NPPC,
CCND3, LRP8, POLI, RAB21, GCDH, GLI2, RORC, AHNAK, PACSIN3, FHL1, ZKSCAN7, ARHGEF28, NEXN, ADRA2B, DYNC1I2, PDP2, CKAP4, DUSP5, PLA2G4A, IL18BP, PEX26, RAB2A, LRBA, DPP7, PLIN2,
KLF2, SYNE4, FOXP1, GPER1, SLC22A8, CERT1, ACOX3, ASNS, NCOR1, SNAPIN, CFI, OPN1MW, RB1, CSRP3, TCF20, TOR1AIP2, RTN1, HVCN1, TIGIT, RHOB, ADAMTS4, RRM2, MSLN, FOXO4, PLXNA3,
ADAT3, FABP3, IFIT1, TUBA1B, SAR1B, PADI4, RPL32, NDUFB10, CYREN, PTPMT1, SNCAIP, NPY1R, APOL1, IL23A, CA14, MC1R, ID3, TTC19, SH2D3A, PTBP2, GRM6, MLST8, CABP4, BMPR2, TMTC2,
GNPTAB, GRIN3A, FBXO38, PCYT1A, UBE2I, DEPTOR, PSMD14, TIE1, RXYLT1, SLC23A2, STT3A, ACVR2A, PGM3, ID4, SLC2A5, DAGLA, FZD2, COL12A1, CPLX1, B3GALNT2, NFE2L1, PTPRN2, GET1, TUBG1, IL5RA,
PON2, TRIM13, MFSD8, WDR62, MARCHF6, SLC29A3, AQP8, OMP, S100A1, SLC26A5, GDF2, ACTA2, ACADL, S1PR4, TMEM38A, DUSP6, UFD1, SLN, APEH, ST13, IFIT3, COPA, SLC1A6, ERO1A, LYZ,
WNK3, SERPINA5, AKR1B10, CCL23, SEMA7A, KIF26A, RPH3A, SERF1A, TUBA3D, ICOSLG, NRP2, GPR17, MYOZ1, ATAD3B, GK2, RYK, FANCA, VAV1, COMP, AP1S2, AREG, LCAT, HSH2D, RETREG2, RGS4,
ACADS, UNC80, PCCB, CMKLR1, PLOD1, PFKFB3, ZIC1, PCSK7, RIPK2, CD37, SOX5, TRIT1, UNC119, TNFRSF12A, BBOX1, SLC47A2, PTGER3, ABCC5, YIPF7, SNTB1, SHC2, SNAP47, ITGAV, NLGN4X, FZD6,
MYL6, SLC44A4, ASPH, TMEM240, CASP4, SATB2, S100A4, TRIM46, MBTPS2, PODXL, PPP1CA, HMGCS2, PRPF8, PMCH, LEF1, SEMA3C, CD70, MYO19, MSR1, EGLN1, KIF17, PEX19, NDUFS5, NPFF, OBSCN,
DSC2, GP2, C5AR2, DTNBP1, GK, GATA6, ALG2, SIAH1, SLC6A13, TGFBR3, PEX12, HPS6, NR1D1, HMGA2, NAPA, GDF5, DDX3X, SERPINA7, ADD2, CTSF, RGN, FDPS, MTMR12, PLPP7, FDFT1,
PRSS1, MYL12B, CSTB, GAS6, ODC1, HMGCS1, APLNR, RXRA, IFNAR2, CD320, STARD7, CLDN14, THRB, ITGB4, AGPAT2, TREM1, PDGFC, KCNN4, TBC1D17, GYS1, TRIOBP, CSPG4, NR2F2, MYOM1, CNGB1,
TDO2, CYP46A1, KCNJ13, TGM1, BACE2, STXBP2, SP2, U2AF1, ARF3, CXCL16, PCK1, PIP, MARVELD2, XPNPEP3, EPHX1, GJB5, NTHL1, CALM2, NFKBIZ, GRIK5, ZAP70, GYPC, IKBKE, ATP6V1A, ID1,
MCUR1, PLPP2, GSDMA, NSUN3, BMP6, EIF2AK1, PDPK1, USP7, ITGA5, PLAA, TOMM7, CC2D2A, KHSRP, COX7B, GNB1L, CYC1, GIPR, ELAC2, KLHL1, GSTT2B, MYBPH, KCNJ5, PGAM2, ENPP1, MTRF1L,
CAVIN1, LACRT, GABRG2, GATM, IL6ST, IL2RB, GNRHR, LUM, NDUFA8, WDPCP, MAN2C1, MAP7, ERC1, SOX4, P2RY1, DLK1, EGR4, XYLT1, SNX10, SLC39A14, MYBPC2, GATA1, IL24, PRKD2, RPS6KA3,
SEC61B, TNNI1, ENPEP, NDRG2, SRI, CCNF, AMPD2, ESPN, PAX8, ELMO1, PRMT1, KCNT1, VASP, GTF2I, IL21R, PRSS56, NFAT5, ANGPTL3, CD3E, EPHB3, PDE6H, VDAC3, EXT1, CYP24A1, ANGPTL4,
LTB4R, SLC46A1, SLC25A14, RD3, NFIX, ALDH1A1, SLC16A3, DACH2, PPP3R1, BAK1, DSC3, TMEM150C, KLKB1, KCNJ1, ADD3, RMC1, NLGN2, TSPAN12, SLCO1A2, MAP4K4, SLC44A1, SDCBP, EFNA3, PDZD7, HGS,
ATP5F1D, PRKD3, KMO, PNKD, STAU1, FGD1, OTOA, FOXE3, HNRNPU, UROD, GPI, TMTC1, CD6, CRYM, USH1G, MSX1, CCL13, PTK7, KIF2A, SPRR1A, LYRM7, KIFAP3, PAPOLA, ADD1, STX11,
GPRC5D, PRDX6, TPCN2, FANCD2, IMPDH2, CFHR1, LRAT, YWHAG, LAS1L, DDX53, VPS18, CAPN10, GGT1, CWC22, AHNAK2, EMP1, SUFU, PRELID1, CTU2, NDUFAB1, ACYP2, TANK, PRMT5, SOX8, ARMS2,
BCL2L13, AICDA, SGCE, P2RY4, BID, STX1B, PSPH, PDP1, DAPK1, APEX2, CDH6, TRIM31, PDXP, LTA4H, MYLK, SAMM50, FABP5, STING1, NR5A1, CERKL, IDH3B, TPPP, KAT5, PIGB, PMPCB,
ATR, CHRM3, AXIN2, CRYGC, CRK, ASPM, RBPJ, ROBO1, ADGRG1, LAMA4, GLDC, NUP62, AS3MT, CARD11, CTDNEP1, PLCB1, RCAN1, KLHL9, RARRES2, SRSF3, PAPOLG, IFNGR1, VPS16, COL11A2, FZD7,
NTNG2, TSC1, DTNB, MSS51, PI4KB, RBM24, ABHD6, LPP, UNC45B, DUSP12, CNTN6, RAD51B, CELSR2, NDUFB5, STC1, FCRL5, FLT3LG, TBX5, NUP153, SPR, COL8A2, EXO1, SEPTIN8, CERK, GNAL,
COX11, EML4, APOA4, NINJ2, MATK, PCMTD1, YWHAE, PTHLH, CHIA, GNB3, EPHB1, SNX1, NCOR2, EDEM1, FARP1, CSK, HTRA1, NPY2R, PCSK4, NCR1, THAP1, EMX1, ARL5B, SFRP2, CCL18,
KRT10, ADRA1A, MAP2K5, SLIRP, JAG2, TCF12, CHD8, WLS, PPP1R15B, PRORP, IZUMO1R, HSPBP1, GRB10, CHD4, OSBPL5, NEIL2, SCARF2, ABCA7, MYOM3, FDX1, SNRPA, BICD1, CCZ1, GYG1, CHRNA9,
DSPP, HAS2, EFNA1, CPT1B, CLOCK, CDKN1C, HACD1, EEF1E1, RBMX, TNFRSF18, NFATC3, PSMB1, SERPIND1, BLVRA, CNDP1, EPM2A, PTPRS, SLC29A4, ACAA2, CDON, MANBA, SDC3, MSI1, PLXNB1, DHCR24,
NR0B1, ACBD5, PAM, NPBWR1, SLITRK6, NT5C2, SLC39A8, VPS4A, THBS2, LMX1A, HSD11B1, CUX1, POLE, TUBA3E, SLPI, BCKDHA, MASP1, OS9, F2RL1, ECE2, HTR7, BPIFA2, PEX3, STMN4, CD2AP,
CTBP1, S100A8, SOX17, FPR2, KLB, APLP2, SEC13, LRRC8A, RHOBTB2, PAPOLB, RPL26, TNFSF15, CUL4B, SELPLG, HPSE, MYORG, TSPAN10, PIK3C2B, TNFSF13, CRMP1, CRKL, KLF6, S100A12, MRGPRX1, GLRA3,
NDUFA6, TGFBI, ATP2B4, C1QC, KLF7, IGFBP7, GRIK4, EXOC4, RAP2B, SDHAF3, SRR, PYDC1, TAS1R3, UFL1, USP8, SHANK2, CPE, NDUFB4, WEE1, ANO2, GPC1, S100A10, IL1RAP, PIK3R5, TOMM5,
EFEMP1, MAP2K2, SEC24B, TUBB8, SEPTIN1, BEAN1, SEC16A, ASPN, SUV39H1, ZCCHC13, MDK, PRKRA, OPHN1, MYL9, BUB1B, BTC, FFAR3, HINT3, UHRF1, GEMIN8, NUMA1, MAPRE1, PTPN13, DEFB4A, CYP2C18,
KERA, MRRF, NDUFA2, INPPL1, PLCB3, INPP4A, ZFHX2, SLC27A1, PBX1, DNAJC7, TMEM37, SEL1L, DHX9, ESAM, UQCRQ, TRAF2, IQCB1, CDRT15, FTSJ1, SLC20A2, SYNJ2BP, POLR2A, CCR8, WNT10B, JAM3,
PLA2G10, BMP1, TIAM1, SUZ12, PLEKHA7, BMPR1A, PLPBP, ALDH3A2, RABGEF1, ADARB2, ERCC5, PKD2, PKD1, SLC7A5, CENPV, DNAJA1, CIITA, TACR2, MYOCD, MRPL58, ATP6V0A2, EPX, GTPBP1, SLC28A3, HAP1,
CNOT1, ATP5PF, AOC2, GJE1, INPP5K, SMURF1, C1QTNF3, FZD5, NRGN, SEMA5A, TNIP1, SLC16A4, ASAH2, CBR1, GMPPA, MAP2K3, MAP1LC3C, PPP1CC, GSDME, ADCY8, EREG, SHMT1, CACNA2D2, UPP1, LUZP4,
SMCR8, GNLY, SRL, IDH3A, PPP1CB, MIOX, GM2A, TAFA4, DLX5, TENM1, ACVR1B, MLLT3, CHODL, HPS3, PLD3, PVR, SKP2, DRGX, NSD2, HSCB, PRSS3, SSTR5, CLDN4, PGD, KRT1,
BAG2, RAD21, TUBAL3, HOMER2, CES1, PABPC4, DYNLL1, KHK, FLOT2, HDC, IRF9, ARL13B, TMEM67, INPP5D, PPP1R12A, ORMDL1, FXYD7, PAEP, CRY2, ARSB, CCZ1B, PAICS, GAS1, SMPD3, UROS,
RGPD2, UBE2N, MTERF4, GNPAT, OTX1, ABCC6, OAS1, PCSK1N, DNMT3L, PANX2, TNFSF8, ACSS2, FGB, ASS1, WASF1, IFT172, SLC36A2, BIVM-ERCC5, RAB29, CXCR6, HLA-E, SETD2, ATF2, OFD1, HCCS,
EHD1, NDUFC2, MYOF, FOXC2, FCER1G, MTCH2, CRYBA4, IL37, MAP3K1, TBX19, GAS2, SUMO4, IL1R2, SELENOP, ACACA, LRRK1, GNA11, PRSS57, STEAP1, KYNU, CPAMD8, CERS6, NRG4, SPINT2, PTPRD,
BTRC, MTMR4, B4GALT6, SNRPD1, NDUFA7, WNT9B, SEPTIN14, TIAL1, EMC1, TBC1D5, IRF6, CCR9, GPR32, TUG1, IGF2BP2, SKOR1, DUSP22, ADAM28, RBBP8, HLA-DRA, TOE1, DSTN, ADSL, FHL2, SMAD6,
NDUFB3, ACER3, BCL11A, ATPSCKMT, GFRAL, ADAMTS5, PTPRB, FAM107B, WNT2, CD200R1, PARG, SLC25A27, FOLR3, CCKAR, SIN3A, CCN1, EBP, ABCB4, MYL4, ASCC2, MYO3A, GOLGA1, DAPK2, CSF2RB, IGDCC3,
SEC63, CHRM2, SLC22A3, ABCB10, ROMO1, CUL4A, AKT1S1, COL4A4, RUBCN, SLC25A38, AK1, MT1A, NMU, LBP, CTU1, CYP4F2, PIP5K1C, ARX, MTRES1, GLRB, CSNK1A1, GP1BA, KCTD7, SPTB, GTPBP4,
KCNJ4, RAB32, SH3GLB1, P2RY14, MRPS16, SPATA7, FSTL1, RAB7B, ADAMTS17, TRIB3, STX3, TRA2B, DOCK3, LIMK2, INPP5B, NEUROD6, S100A6, GYPA, DSG2, LMO7, ITCH, ONECUT2, CD226, EN1, SCARA5,
CYB5B, ARFIP2, EXT2, PRIMPOL, CCL27, NLRP2, MKS1, CELA1, NDN, PIRT, MEIS1, DOCK7, PUS3, SQLE, MAFA, SCG2, ATP6AP2, THSD7A, DOCK1, TEAD1, EBF1, GNB5, CLEC16A, BCKDHB, VPS72,
INSM1, VAMP3, BCL2A1, CERS3, SLC19A1, CDC20, PIGT, IL12RB1, IL12RB2, F5, MT3, BLOC1S6, CALHM1, PSD, NUP88, MICU3, HAAO, SLC22A12, BIK, OXSR1, LIG4, ACVRL1, CXCL3, FN3K, FABP1,
SPINK1, ECSIT, NELL2, PIGY, CDC16, MTHFD1, KCNG1, NAXD, RNASEH2C, MEN1, APC, POU3F3, DNAJB5, CHRNB2, SLC30A3, LCA5, BMI1, PITPNA, ZFP36, STX4, CACNB2, PTGES, TALDO1, STAM, RBL2,
NADK2, PITX1, GRM7, EFS, NOD1, DMXL2, IFNL1, HNRNPL, NIPBL, GRM8, MBTPS1, KLHL31, RASD1, BBS2, BRSK2, ADCY1, CRYBB3, LGALS9, LATS1, EHHADH, PROX1, CNMD, KLHL8, TRIM28, ALG11,
NUDT1, PDLIM5, CDK9, SYVN1, PLCB2, SYT7, SLC24A1, ARHGEF12, RBM7, HEY2, PISD, COMMD3-BMI1, ARSG, SLC7A1, HSD11B2, MRPS12, APOC1, BTNL2, DLG3, SNTB2, SNU13, ANGPTL7, SOX14, TMEM120A, ADAMTS3,
PI4K2A, SLC1A7, FKBP8, H3C2, BASP1, FGF19, PIK3R2, RAB23, FBXO8, PAF1, PATJ, SOS2, DLX2, SP8, NAALAD2, NSDHL, ACSL1, CRPPA, SH2D1A, KRIT1, IFRD1, WNT7B, CTNND1, TK1, CD48,
NR1I3, RUNX3, FKBP14, NID2, TIGAR, TRAF1, PML, KIAA0586, ADRA2C, P2RX6, OSMR, PDE6A, CNEP1R1, CAMLG, PREB, SLC34A2, GSTM2, NHEJ1, KCNG4, NUCB1, RPL10A, ADGRL3, PBK, NPR1, KLRC1,
MSX2, TAB2, BLNK, OPTC, EPHA3, UBQLN4, WDR45B, COL5A2, SLC8A3, IL32, KDM5C, URM1, OPALIN, ATP10A, MAML3, ROM1, HBD, AP3D1, NDRG4, NFIA, RAB40AL, AUTS2, NDUFA11, DNAJB4, RALA,
FAF1, DMWD, YKT6, ESRRB, FFAR4, GPR151, MAPKAP1, MTMR3, GSTA1, PREP, RSAD2, SH2D3C, PADI2, UCN3, TFPI, SEMA3D, HGSNAT, VAV2, VTI1B, HDAC7, NPC1L1, DGKQ, C9, SGO1, EDC4,
MYH7B, VSNL1, PRPH, HNRNPF, RBCK1, GREM1, SFTPC, DENND2B, MS4A1, RCC1, GEMIN4, SDC4, HLA-DPA1, CHKA, MTRF1, MOGS, ATP1B2, BBS10, RPS5, SPTA1, DLG2, ATXN2L, MYH15, PTPN23, CMC2,
APH1A, MCUB, IFI30, YBX3, GLRX2, SV2C, RBSN, PPP1R14A, KCNH4, UMOD, PTDSS1, FEZF2, PTGDR, ADH1B, PCBP1, UNC5C, HCK, CPZ, SLC8A1, SLC3A2, KLRD1, RNH1, CAMK1, SMARCA2, GORASP2,
ZNF239, SNX2, DACH1, GGCT, ATP6AP1, IFI16, VKORC1, BLOC1S3, CRYGB, RIN1, PCYT2, KANK2, RAD52, KCNIP4, RP1L1, CRAT, TFE3, AASDH, SSX2, COA5, RSPO1, CPLANE1, PLAAT5, WIF1, JPH4,
CSNK2A2, TMEM100, PIGO, RPSA, USP18, COL9A3, SERPINA4, SV2B, CCL25, TIMM13, CDIPT, MLIP, CLCN6, LCORL, GDI1, NCOA4, IMMP2L, TENM3, PRDM8, FGFR4, WDR81, PIGW, UBAP1, CXCL14, GPR146,
INPP4B, TLR10, DNAJC10, CRY1, AWAT1, AP3B1, CARM1, GPR34, ITGA1, MLYCD, NSD1, ABCD4, SAE1, MYOZ2, TPH2, FOXL2, SEPTIN11, CLINT1, MYLK2, KISS1, CDH11, JUP, NXF1, LHX1, NDUFB9,
MDM4, SF3B2, IFT88, RAB27B, CTSE, NUP210, ARHGEF6, NEU2, MUC5B, SPRY1, CDC37, RGS1, ERF, VHL, PARN, JUND, LMAN1, PAK1, HCN3, SLC35A1, SLC1A4, SLC5A3, SLC6A9, COX7C, MTMR7,
ASZ1, ALDOA, LHX8, DOCK8, CCKBR, SLC35C1, PROCR, HNRNPM, TMX1, ANKRD1, WNT5B, PKN2, LAMC1, CHRD, ATP5PD, AUH, DCLK1, CERS4, PLEKHM3, RPLP2, UBXN6, ARAF, AANAT, COPS9, DYNC1I1,
HAND2, TAAR1, OTOGL, CHD3, PKN1, FBLN1, TTL, PIGR, SLC17A5, APBB1, IER3IP1, ADCYAP1R1, ATCAY, TRIM9, GNA12, ARFGEF2, PNMT, EIF5B, LRIF1, PTPN2, MPI, TNFRSF14, ETAA1, H3C3, SLC25A32,
UBTF, SUCNR1, RPGRIP1L, PLK4, DDN, CLTA, OAS2, SPARCL1, HPS5, LITAFD, ZNF598, OLFML3, HACL1, MC2R, NDUFA3, MED17, CDH3, ZNF79, PSMB7, ACTR10, NAPRT, TMOD1, STAMBP, NTNG1, NEUROD2,
STX6, CNTNAP4, NSUN2, CACNA2D3, SESN1, DSG3, RAD23A, ACACB, C1QBP, GGPS1, SMTN, AGTPBP1, HMGCL, FEM1C, GRPR, HBS1L, ADAMTS2, SNX27, SORBS1, YWHAB, HIPK2, MTIF3, TAF4, LPAR6, HLCS,
SH3TC1, SUOX, SNRNP200, ALKBH8, AHCY, SMOX, NONO, POMP, MYO18B, KCNT2, METRN, UQCRB, VPS39, TP53INP1, ETV1, MRPS34, PEX13, NR1H3, BCL10, WASHC4, SNRPD3, TRIM3, STARD13, RNASE1, COX7A1,
FANCC, PROK1, TFAP2B, ARIH1, RPRD1B, CCT8, LRIT3, IQGAP1, GPM6B, NUFIP1, WNT2B, MAP2K7, QRSL1, EHF, GRM4, COX18, CELA3B, PCLO, ARC

Gene list: Neuropathy
A nervous system disease that is located in the nervous system. (Experimental Factor Ontology, EFO_0004149)
